NLRP9
Homo sapiens, miEAA, miRTarBase mature

microRNAs (71):
- hsa-miR-1227-3p
- hsa-miR-1233-5p
- hsa-miR-1277-5p
- hsa-miR-1281
- hsa-miR-1303
- hsa-miR-130b-5p
- hsa-miR-190a-3p
- hsa-miR-25-3p
- hsa-miR-3160-5p
- hsa-miR-3180-5p
- hsa-miR-3183
- hsa-miR-32-5p
- hsa-miR-338-3p
- hsa-miR-363-3p
- hsa-miR-3659
- hsa-miR-367-3p
- hsa-miR-374b-3p
- hsa-miR-4252
- hsa-miR-4265
- hsa-miR-4296
- hsa-miR-4322
- hsa-miR-4325
- hsa-miR-4486
- hsa-miR-4530
- hsa-miR-4537
- hsa-miR-455-3p
- hsa-miR-4648
- hsa-miR-4649-5p
- hsa-miR-4654
- hsa-miR-4659a-3p
- hsa-miR-4659b-3p
- hsa-miR-4691-5p
- hsa-miR-4723-3p
- hsa-miR-4753-3p
- hsa-miR-4769-5p
- hsa-miR-4778-3p
- hsa-miR-4793-3p
- hsa-miR-5011-5p
- hsa-miR-508-5p
- hsa-miR-5186
- hsa-miR-5193
- hsa-miR-520a-5p
- hsa-miR-525-5p
- hsa-miR-550b-2-5p
- hsa-miR-5586-3p
- hsa-miR-5682
- hsa-miR-585-5p
- hsa-miR-627-3p
- hsa-miR-6499-3p
- hsa-miR-6500-3p
- hsa-miR-6512-3p
- hsa-miR-6516-5p
- hsa-miR-660-3p
- hsa-miR-661
- hsa-miR-6720-5p
- hsa-miR-6729-5p
- hsa-miR-6749-3p
- hsa-miR-6759-5p
- hsa-miR-6769b-3p
- hsa-miR-6778-5p
- hsa-miR-6792-3p
- hsa-miR-6796-5p
- hsa-miR-6849-3p
- hsa-miR-6875-3p
- hsa-miR-7111-3p
- hsa-miR-766-3p
- hsa-miR-767-5p
- hsa-miR-7703
- hsa-miR-92a-3p
- hsa-miR-92b-3p
- hsa-miR-939-3p
